ICD10 disorders of mineral metabolism E83
Homo sapiens, Enrichr library UK Biobank GWAS v1

Set type: genes mapped to variants associated with a trait
Resource: https://www.ukbiobank.ac.uk/tag/gwas/

Genes (16):
DHX16, GPC3, GPX6, H2BC11, H2BC4, H4C3, HFE, HLA-A, HLA-B, HLA-DRB1, MRS2, OR2J3, RIPOR2, TNXB, ZNF184, ZSCAN31
